Disease: autoimmune lymphoproliferative syndrome
Species: Homo sapiens
Database: GenCC gene-disease validity submissions
Identifier: MONDO:0017979

Genes (3):
- CASP10 (caspase 10): supportive (autosomal dominant, Orphanet) PMID:10412980 PMID:17999750
- FASLG (Fas ligand): supportive (autosomal dominant, Orphanet) PMID:16627752 PMID:17605793; strong (autosomal recessive, PanelApp Australia) PMID:8787672 PMID:16627752
- FAS (Fas cell surface death receptor): supportive (autosomal dominant, Orphanet) PMID:20301287 PMID:21885602; definitive (autosomal dominant, G2P) PMID:7540117 PMID:8929361; definitive (autosomal recessive, G2P) PMID:7540117 PMID:8929361; strong (semidominant, PanelApp Australia) PMID:7539157 PMID:7540117
